Organism: Homo sapiens
Source: Rat Genome Database disease ontology annotations
Evidence codes: IAGP association of genotype and phenotype

Genes annotated directly (1):
- ALK (ALK receptor tyrosine kinase): IAGP from ClinVar; IAGP from ClinVar PMID:16199547; IAGP from ClinVar PMID:16880530; 27 more | susceptibility, IAGP from OMIM

Disease: Neuroblastoma 3
Identifier: DOID:9009095
Synonyms: ALK-RELATED CONDITION; NBLST3
Parent terms: is a neuroblastoma
